Organism: Homo sapiens
Source: Harmonizome dataset DISEASES Text-mining Gene-Disease Association Evidence Scores
Set type: disease
Association: gene-disease associations from automated text-mining of biomedical literature
Measurement: association by text-mining

Genes (216):
TP53, CAMSAP1, MYCT1, PCNA, MIS18BP1, BIRC5, CCND1, STOML2, DCUN1D5, EGFR, CDKN2A, GALNT7, ZNF706, CD82, GSTT4, GSTT1, ZFX, ASAP1, SH3GL2, FHIT, TERT, ZMYND11, PRR20E, PRR20C, CALML3,
MIR21, PRR20A, FSCN3, CDH1, STK17A, PSME2, FSCN2, SKP2, GSTM3, BCL2, UBE2D3, TFG, MCM7, MMP2, LY6D, CHD5, GSTM1, IFNA17, MTDH, PTEN, EIF4E, MCM2, VEGFC, FSCN1, PCDH17,
ENG, KRT13, ITGA8, MIR93, BCAR3, CCL19, CHFR, MAGEA9B, MAGEA9, BMI1, CTSD, KRT31, S100A2, COPS5, GSTM4, PTGS2, MKI67, MAL, IFNA21, SP140, MDM2, EMILIN1, STAT3, BLOC1S4, MYC,
USP22, DAPK1, ACAN, BAX, CCL21, SERPINB4, PFDN4, OR10R2, CCR6, MUS81, VEGFA, HIF1A, CDKN2B, STC2, ANG, MMP9, MFAP2, MCM4, CTCF, ENTPD5, S100A8, PLAGL2, HMGB1, SERPIND1, CTNNA2,
CCL20, BMF, CYP2D7, CASP3, FOXM1, EZR, CYP2D6, MMP15, NDRG1, IRF6, UBE2D2, CD44, PTK6, CYP1A1, GSTA3, CD109, GSTA2, HTATIP2, GSTA4, HPGDS, EGFL7, PDPN, GSTA1, HBA1, ELAVL1,
TSPO, TENM1, AURKA, SENP1, MMP20, CCNG2, HBA2, CDKN1B, PLCG2, PDCD5, CCR7, CDK2, CTNNA3, CD34, PCDH11Y, PROM1, MCM3, PPFIA1, UHRF1, CYP2E1, CTCFL, LGALS8, KRT8, VCAN, GP5,
SATB2, MMP14, ITGB8, CCNG1, DNTT, ADCY6, PCDH11X, ING1, PLAU, MLH3, MIR19A, CD200R1, CCNB1, DCN, ZFY, LGALS3, PXN, MTOR, POLDIP3, MYBPC1, MST1, SATB1, INPPL1, TAPBP, HGF,
NBL1, MGMT, ERBB2, S100A11, BUB1, PLK2, KLK11, GSTM2, MAPK3, PPM1D, SPAM1, ARHGAP1, BST2, CD6, ACTB, SOX2, RBP1, KRT4, CXCR4, CCND3, IGFBP7, ADAMTS1, ACOT13, OR6B2, ENDOG,
MIR203A, ACTG1, KLK4, ITGAV, CCNA1, FOXP3, STC1, AIFM1, MLH1, MMP12, MET, CFL1, KRT9, CASP9, BIRC7, NME1

Gene set: laryngeal squamous cell carcinoma
A laryngeal carcinoma that has_material_basis_in squamous cells. (Human Disease Ontology, DOID_2876)
